Organism: Mus musculus
Source: Gene Ontology annotations
Aspect: biological process
Evidence codes: IBA biological aspect of ancestor; IEA electronic annotation; IMP mutant phenotype; ISO sequence orthology

Genes annotated directly (7):
- Il10 (interleukin 10): involved in, IEA; ISO
- Lrig2 (leucine-rich repeats and immunoglobulin-like domains 2): acts upstream of or within, IMP (negatively regulates membrane protein ectodomain proteolysis) PMID:26651291
- Timp2 (tissue inhibitor of metalloproteinase 2): involved in, IBA
- Timp4 (tissue inhibitor of metalloproteinase 4): involved in, IBA
- Timp3 (tissue inhibitor of metalloproteinase 3): involved in, IBA; IEA; ISO
- Timp1 (tissue inhibitor of metalloproteinase 1): involved in, IBA; IEA; ISO
- Ptpn3 (protein tyrosine phosphatase, non-receptor type 3): involved in, IEA; ISO

GO term: negative regulation of membrane protein ectodomain proteolysis
Any process that stops, prevents, or reduces the frequency, rate or extent of membrane protein ectodomain proteolysis.
Identifier: GO:0051045
Synonyms: down regulation of membrane protein ectodomain proteolysis; down-regulation of membrane protein ectodomain proteolysis; downregulation of membrane protein ectodomain proteolysis
Parent terms: is a negative regulation of protein catabolic process; is a negative regulation of proteolysis; is a regulation of membrane protein ectodomain proteolysis
Regulates: negatively regulates membrane protein ectodomain proteolysis
